Organism: Mus musculus
Source: Enrichr library MGI Mammalian Phenotype 2017
Set type: genes associated with a phenotype

Genes (27):
- Zeb1 (zinc finger E-box binding homeobox 1)
- Sh3bp2 (SH3-domain binding protein 2)
- Twsg1 (twisted gastrulation BMP signaling modulator 1)
- Dlx5 (distal-less homeobox 5)
- Pcsk6 (proprotein convertase subtilisin/kexin type 6)
- Ltbp1 (latent transforming growth factor beta binding protein 1)
- Satb2 (special AT-rich sequence binding protein 2)
- Fam20c (FAM20C, golgi associated secretory pathway kinase)
- Irf6 (interferon regulatory factor 6)
- Sfn (stratifin)
- Pou3f3 (POU domain, class 3, transcription factor 3)
- Gtf2ird1 (general transcription factor II I repeat domain-containing 1)
- Ror2 (receptor tyrosine kinase-like orphan receptor 2)
- Pax1 (paired box 1)
- Kat6b (K(lysine) acetyltransferase 6B)
- Dlx6 (distal-less homeobox 6)
- Slc26a2 (solute carrier family 26 (sulfate transporter), member 2)
- Gsc (goosecoid homeobox)
- Mecp2 (methyl CpG binding protein 2)
- Ctsk (cathepsin K)
- Ski (ski proto-oncogene)
- Eya1 (EYA transcriptional coactivator and phosphatase 1)
- Wwp2 (WW domain containing E3 ubiquitin protein ligase 2)
- Ambn (ameloblastin)
- Ednra (endothelin receptor type A)
- Ift27 (intraflagellar transport 27)
- Zic3 (zinc finger protein of the cerebellum 3)

Gene list: MP:0000454 abnormal jaw morphology
